RABGGTA
Homo sapiens, miEAA, NPInter precursor

microRNAs (2):
- hsa-mir-6838
- hsa-mir-24-1
